Organism: Saccharomyces cerevisiae S288C
Source: Saccharomyces Genome Database phenotype annotations

Genes whose perturbation gives this phenotype (4):
- HOG1 (mitogen-activated protein kinase HOG1): null, homozygous diploid, further increase in the expression of FLO1 mRNA, a lectin-like flocculation gene, in the null mutant PMID:38648231
- HAP4 (transcription factor HAP4): null, classical genetics, increased expression of ACO1 mRNA relative to wt cells after hyperosmotic stress PMID:36982394; null, classical genetics, increased expression of IDH1 mRNA relative to wt cells after hyperosmotic stress PMID:36982394; null, classical genetics, significant upregulation of CIT1 mRNA relative to wt cells after hyperosmotic stress PMID:36982394
- PGD1 (Pgd1p): null, classical genetics, increased expression of genes involved in NADPH production relative to wt under hyperosmotic stress  PMID:39082808; null, classical genetics, increased expression relative to wt under hyperosmotic stress PMID:39082808
- RTG2 (Rtg2p): null, classical genetics, increased expression of ACO1 mRNA relative to wt cells after hyperosmotic stress PMID:36982394; null, classical genetics, increased expression of IDH1 mRNA relative to wt cells after hyperosmotic stress PMID:36982394

Phenotype: RNA accumulation: increased (sodium chloride)
Parent terms: is a RNA accumulation: increased
